IPC298
Homo sapiens, Harmonizome dataset DepMap CRISPR Gene Dependency

Cutaneous Melanoma cell line (Cancer Dependency Map)

Link: https://depmap.org/portal/cell_line/ACH-000915
Set type: cell line
Association: gene-cell line associations by sensitivity of cell line to gene knockdown
Measurement: relative cell proliferation

Genes (486):
USP6NL, DNAJC5, FAH, CETP, ANKRD12, OR5I1, MMD, ERICH1, GSTCD, SURF1, UBXN4, SLC14A2, DOCK3, KRT4, CNDP1, ARL13A, VIM, AMPH, SOX5, EREG, PRKCE, TNFRSF1A, CBX8, SUMO3, PAPPA2,
TIMP3, PDZD8, DMAC2, CD53, MEOX2, WIPI1, CPXM1, MTFR1, KRT3, SLC35E4, IL1A, ATP5MJ, ZNF331, SPMIP4, KLHL27, CDYL2, PHLPP1, IGLL1, TRIM35, ZAP70, OR10W1, PAK5, PSD3, ANGPTL3, KCNAB2,
GABRA6, COL5A3, LCE3E, B4GALNT2, NPAS2, MAMSTR, SAMD4A, FYCO1, DMRTB1, SH2D4A, MYO10, COL23A1, IFT46, FXYD6, IQCN, CBFA2T2, DNASE1L3, TOMM5, DESI2, OR5D18, SOX17, PDCD4, CASP1, PHLPP2, OR52E2,
TCP11, LCE1D, CCDC66, AKT3, STXBP5L, CYP2F1, ADM, RHOBTB3, HOXD8, CFAP276, CNBP, PTCHD4, ZNF641, ACP7, OR11A1, OR13C5, NRAS, SLC12A6, ALKBH8, CHEK2, PET100, LENEP, TMEM150A, ITGAX, NUBPL,
OR8B4, PLEKHG4, RAF1, SLCO1B3, CXCL6, JTB, UQCC2, TFE3, DMAC1, STRN, NAGA, HDHD2, SLC19A2, UBXN2B, OR12D3, ZC3H10, TRIM31, RGS7BP, PDHB, PLXDC1, TBC1D30, A3GALT2, CACNG5, CNKSR1, ARNT,
SOX6, MYCBP, NDUFAF5, PLSCR3, ECSIT, GAP43, TMC8, EID1, FOXRED1, OR5T1, POGLUT2, RHOC, RPRML, DYNC2I2, HOXB2, SACS, OR2T10, MVP, KLC1, DOT1L, AQP5, HMGCS2, ZNF219, CILP2, CCL11,
TAP2, SERTAD2, OLA1, SOX10, GFM2, GREB1, MYH4, IL17D, SEC14L4, FBXO24, PRSS27, ETFB, SCO1, OBI1, DUSP7, C17orf67, COX15, NLGN1, TSR3, PPP1R15A, DLL1, IFIT1, GID8, ACAD9, TMBIM6,
FNBP1L, CLEC11A, OR5B2, VEZF1, EVC2, FCRLA, HCCS, DNTT, CDYL, MRNIP, LETMD1, OR5M1, OR7A5, SLC7A7, MRPL42, ZNF266, MTERF3, GSTA3, PROCR, ROS1, COQ7, FGD3, OR6C4, RBFA, ADH1A,
ASPDH, INSL3, YIF1B, WDR20, MAPK1, TFB1M, KDM5C, OR5B17, ANKRD13B, CLEC18A, PRDM13, CDKL3, ZNF404, MESD, SYNGR3, STARD13, TBC1D31, SDR42E1, GXYLT2, ATL1, OR9G1, SHOC2, CRISP3, KPNA6, ELOA,
VMAC, CIB1, CD1A, PTPRS, TM2D1, NDUFS7, UBALD2, KIF25, OR5D16, PIGQ, TOP2B, ARHGAP1, TRPM6, PGRMC2, PIAS1, NDUFA10, SEC62, APPBP2, NDUFV2, PTP4A1, POR, DSC3, PLIN4, FKBPL, PMVK,
WNT2B, WFDC10B, CXCL3, SOX9, OR4B1, NDUFAF7, SPAG1, ZNF558, KLK15, TST, TRIT1, SCRT1, FH, CABP5, SYNCRIP, GJA3, PET117, AHSP, WFDC6, OR9I1, IL36RN, OR2Y1, TTC29, STON2, DRGX,
RXRB, POLG, SUMO1, OR11H6, HPR, AKAP11, VCF1, MRPS33, PRKAR1A, ZCCHC24, NDUFB2, FBXO30, FCER1G, COA6, SUSD4, GTPBP10, NARS2, TNFRSF13C, ZMYM2, MAL, COMMD2, PLVAP, TNFRSF13B, HERC3, ATP1B3,
PEX16, THAP12, CCT8L2, NAV2, SOCS7, CPVL, SLC4A1, DARS2, GATB, MAP4K1, DNAJC18, NANOS3, LRRC38, STYX, CRLF3, MOV10, ATXN7L2, TMEM151A, FURIN, KCTD13, OR5T3, CCNT2, UQCC1, IP6K3, IL32,
ACACA, EEF1AKMT1, CCDC181, BLVRA, FASTKD5, LGALS1, ZNF799, PRR14, FASN, ZBTB2, NDUFA1, CKAP2L, NADSYN1, SCN2B, IBA57, HOXA7, SLC2A6, MTMR6, ATF1, PXMP4, SHANK1, FGD2, AIP, STT3A, HSPA1L,
SPRN, AKAP9, SLC30A10, PRR16, MRPL40, FJX1, LCE2D, GTPBP8, PPP1R3D, SEZ6, ZSCAN5A, SPATA6, EED, ECHDC3, RASGEF1A, ATF7IP, PSMD5, PPM1E, TRMT6, TREX1, POU6F2, RUFY3, CYTH2, COX10, POGZ,
TRMT61A, ALOX5AP, AGAP2, SPP2, CHRM2, GHRL, CTRL, H2BC3, KISS1, CCDC177, PCDH20, TRUB2, MRPS17, ATP10B, DRG2, ZBTB26, C11orf86, TACO1, HNRNPF, SLC6A17, SHC3, ABHD17B, KLK10, CYP2A6, MSANTD4,
HILPDA, OR4P4, TM2D3, NQO1, NCMAP, OCA2, PDS5A, KRT77, UBXN7, PLCL2, SLC12A3, KRT15, NSUN3, LIPT1, OR52A5, FGR, SCNN1D, PGM3, MRPS15, EDN3, GPATCH8, SLC6A4, PPME1, USF2, MLN,
CPLANE2, PLPPR4, SAP30L, CARS2, DDX1, ABHD17A, RNF135, COA3, OR11H4, IDO1, FAM186A, PABIR1, LILRA5, MICALL1, MRPL47, NHSL1, PRDM2, WRAP53, NADK, LCMT1, ISCA1, MEP1B, HARS2, PPP6C, SLC28A1,
NOTUM, TEX2, SIX5, EEF1E1, NDUFB11, ARSJ, IZUMO3, YTHDF2, GTF2H5, TIMMDC1, CSRNP3, MMGT1, ENPP7, MRPL11, NPTX2, TAS1R2, ITGA7, OR4C46, KRT5, BCL2L13, ACRBP, SPRR4, PALMD, NDUFC1, IL38,
SCGB2B2, GLYATL2, NDUFB5, OR2V2, TTLL9, HOXB7, MITF, IZUMO1, WTIP, JAG1, GLS
